# BTF3

Organism: Homo sapiens
Source: miEAA, NPInter mature

microRNAs (82):
- hsa-miR-103a-2-5p
- hsa-miR-1911-3p
- hsa-miR-1208
- hsa-miR-548a-3p
- hsa-miR-130b-3p
- hsa-miR-146a-3p
- hsa-miR-599
- hsa-miR-548b-3p
- hsa-miR-548o-3p
- hsa-miR-518a-3p
- hsa-miR-219a-2-3p
- hsa-miR-1179
- hsa-miR-423-5p
- hsa-miR-223-3p
- hsa-miR-320c
- hsa-miR-19a-3p
- hsa-miR-200a-3p
- hsa-miR-15a-3p
- hsa-miR-647
- hsa-miR-548f-3p
- hsa-miR-20b-3p
- hsa-miR-744-3p
- hsa-miR-320d
- hsa-miR-1915-3p
- hsa-miR-126-3p
- hsa-miR-320a-3p
- hsa-miR-3163
- hsa-miR-527
- hsa-miR-19b-1-5p
- hsa-miR-93-3p
- hsa-miR-203a-3p
- hsa-miR-106b-3p
- hsa-miR-548u
- hsa-miR-519d-3p
- hsa-miR-3132
- hsa-miR-371a-3p
- hsa-miR-183-3p
- hsa-miR-106a-3p
- hsa-miR-597-5p
- hsa-miR-548x-3p
- hsa-miR-296-3p
- hsa-miR-4255
- hsa-miR-592
- hsa-miR-146b-5p
- hsa-miR-15b-3p
- hsa-miR-548g-3p
- hsa-miR-558
- hsa-miR-1305
- hsa-miR-607
- hsa-miR-548e-3p
- hsa-miR-429
- hsa-miR-545-3p
- hsa-miR-20a-3p
- hsa-miR-568
- hsa-miR-141-3p
- hsa-miR-129-5p
- hsa-miR-2276-3p
- hsa-miR-186-3p
- hsa-miR-27a-3p
- hsa-miR-424-3p
- hsa-miR-526b-3p
- hsa-miR-645
- hsa-miR-320b
- hsa-miR-520f-3p
- hsa-miR-548p
- hsa-miR-195-3p
- hsa-miR-639
- hsa-miR-4289
- hsa-miR-323b-3p
- hsa-miR-17-3p
- hsa-miR-548c-3p
- hsa-miR-1323
- hsa-miR-22-3p
- hsa-miR-455-3p
- hsa-miR-497-3p
- hsa-miR-3133
- hsa-miR-7153-5p
- hsa-miR-581
- hsa-miR-145-3p
- hsa-miR-2909
- hsa-miR-1183
- hsa-miR-652-3p
